Organism: Homo sapiens
Source: Enrichr library Rummagene kinases
Set type: gene sets mined from supplementary tables of open-access papers
Resource: https://rummagene.com/

Genes (15):
DLD, DUSP15, GALNT16, HAS2, XKRX, SCGB3A1, CHPT1, TBX15, SMTNL1, GPR161, CUL5, NRP2, ERF, ZNF469, HPS6

Gene set: PMC3470785-NIHMS377161-supplement-14.pdf-402-LATS2 LATS2
Study: PMC3470785
